Organism: Homo sapiens
Source: miEAA, miRTarBase mature

microRNAs (3):
- hsa-miR-145-5p
- hsa-miR-124-3p
- hsa-miR-155-5p

microRNA set: FLI1
